TADA2A (Homo sapiens): relations recorded in curated interaction databases

TADA2A interacts with AATF (IntAct) [PMID 29232376]; ACTC1 (BioGRID) [PMID 20508642, 30890647]; AIRIM (IntAct/BioGRID) [PMID 25416956, 32296183]; AK6 (HPRD) [PMID 9674425]; AKAP8 (BioGRID) [PMID 20508642]; ARNT2 (IntAct/BioGRID) [PMID 24722188]; ATXN7 (BioGRID) [PMID 15932940, 24981860]; CALCOCO1 (BIND) [PMID 15489336]; CARD8 (IntAct/BioGRID) [PMID 26186194, 28514442, 33961781]; CCDC116 (IntAct/BioGRID) [PMID 32296183]; CCDC134 (IntAct/BioGRID) [PMID 22644376]; CCHCR1 (IntAct/BioGRID) [PMID 25416956]; CDC40 (BioGRID) [PMID 20508642]; CDC5L (BioGRID) [PMID 20508642]; CDCA7L (IntAct/BioGRID) [PMID 25416956]; CDH19 (BioGRID) [PMID 28514442, 33961781]; CDK10 (BioGRID) [PMID 20508642]; CDK8 (IntAct/BioGRID) [PMID 20508642, 29568061]; CSNK1G3 (BioGRID) [PMID 33961781]; CTNNB1 (BioGRID) [PMID 18059173]; DDB1 (BioGRID) [PMID 20508642]; DDX17 (BioGRID) [PMID 20508642]; DDX3X (BioGRID) [PMID 20508642]; DDX5 (BioGRID) [PMID 20508642]; DHX15 (BioGRID) [PMID 20508642].
TADA2A interacts with DHX16 (BioGRID) [PMID 20508642]; DOCK6 (BioGRID) [PMID 20508642]; DR1 (BioGRID) [PMID 18838386, 24981860, 33961781]; E2F1 (IntAct/BioGRID) [PMID 35140242]; EDC4 (BioGRID) [PMID 24981860]; EIF3B (BioGRID) [PMID 20508642]; EIF3C (BioGRID) [PMID 20508642]; EIF3H (BioGRID) [PMID 20508642]; EIF3I (BioGRID) [PMID 20508642]; EIF3L (BioGRID) [PMID 20508642]; EIF3M (BioGRID) [PMID 20508642]; EIF4E2 (IntAct/BioGRID) [PMID 25416956]; ELF1 (IntAct/BioGRID) [PMID 35140242]; ELF4 (IntAct/BioGRID) [PMID 35140242]; ELK1 (BIND) [PMID 15782123]; EMSY (BioGRID) [PMID 20508642]; ERCC4 (BioGRID) [PMID 20508642]; EXOC8 (IntAct/BioGRID/HPRD) [PMID 16189514]; FAM107A (IntAct/BioGRID/HPRD) [PMID 16189514]; FANCG (BioGRID) [PMID 26871637]; FARS2 (IntAct/BioGRID) [PMID 25416956]; FBF1 (IntAct/BioGRID) [PMID 25416956]; FHL2 (BioGRID) [PMID 33961781]; GATA4 (BioGRID) [PMID 35182466]; GPSM3 (IntAct/BioGRID) [PMID 25416956].
TADA2A interacts with H4C1 (BioGRID) [PMID 30804502]; H4C11 (BioGRID) [PMID 30804502]; H4C12 (BioGRID) [PMID 30804502]; H4C13 (BioGRID) [PMID 30804502]; H4C14 (BioGRID) [PMID 30804502]; H4C15 (BioGRID) [PMID 30804502]; H4C16 (BioGRID) [PMID 30804502]; H4C2 (BioGRID) [PMID 30804502]; H4C3 (BioGRID) [PMID 30804502]; H4C4 (BioGRID) [PMID 30804502]; H4C5 (BioGRID) [PMID 30804502]; H4C6 (BioGRID) [PMID 30804502]; H4C8 (BioGRID) [PMID 30804502]; H4C9 (BioGRID) [PMID 30804502]; HDAC1 (BioGRID) [PMID 20508642, 34709266]; HELT (BioGRID) [PMID 20508642]; HGS (IntAct/BioGRID/HPRD) [PMID 16189514, 26871637, 32296183]; HNF4A (IntAct/BioGRID) [PMID 9792714, 35140242]; HNRNPC (BioGRID) [PMID 20508642]; HNRNPF (BioGRID) [PMID 20508642]; HNRNPLL (BioGRID) [PMID 26871637]; HNRNPM (BioGRID) [PMID 20508642]; HORMAD2 (BioGRID) [PMID 33961781]; HSP90AA1 (BioGRID) [PMID 22939624]; HSP90AB1 (IntAct) [PMID 22939624].
TADA2A interacts with HSPA5 (BioGRID) [PMID 20508642]; IGLL5 (BioGRID) [PMID 33961781]; IKZF5 (IntAct/BioGRID) [PMID 28514442, 33961781]; ILF2 (BioGRID) [PMID 20508642]; ILF3 (BioGRID) [PMID 20508642]; KAT14 (BioGRID) [PMID 24981860, 33961781]; KAT2A (IntAct/BioGRID/HPRD) [PMID 8972232, 9488450, 10373431, 12482983, 18838386, 20508642 and 4 more]; KAT2B (IntAct/BioGRID/HPRD) [PMID 9674425, 9885574, 10373431, 24981860, 33961781]; KDM1A (BioGRID) [PMID 34709266]; KLC4 (IntAct/BioGRID) [PMID 25416956]; KLF12 (IntAct/BioGRID) [PMID 35140242]; KLF3 (IntAct/BioGRID) [PMID 35140242]; KLHL38 (IntAct/BioGRID) [PMID 25416956]; KPNA2 (IntAct/BioGRID) [PMID 25416956]; KRT8 (BioGRID) [PMID 20508642]; LMO1 (IntAct/BioGRID) [PMID 32296183]; LRCH4 (BioGRID) [PMID 20508642]; LUC7L (BioGRID) [PMID 20508642]; LUC7L3 (BioGRID) [PMID 20508642]; LUZP1 (BioGRID) [PMID 20508642]; LYN (BioGRID) [PMID 23503679]; MAD2L1 (BioGRID) [PMID 33961781]; MAGOH (IntAct/BioGRID) [PMID 25416956]; MAGOHB (IntAct/BioGRID) [PMID 32296183]; MARK2 (BioGRID) [PMID 20508642].
TADA2A interacts with MARK3 (BioGRID) [PMID 20508642]; MBIP (IntAct/BioGRID) [PMID 18838386, 24981860, 26186194, 28514442, 33961781]; MCPH1 (IntAct/BioGRID) [PMID 21988832]; MED1 (IntAct/BioGRID) [PMID 20508642]; MED12 (BioGRID) [PMID 20508642]; MED13 (BioGRID) [PMID 20508642]; MED14 (BioGRID) [PMID 20508642]; MED15 (BioGRID) [PMID 20508642]; MED16 (BioGRID) [PMID 20508642]; MED17 (BioGRID) [PMID 20508642]; MED18 (BioGRID) [PMID 20508642]; MED20 (BioGRID) [PMID 20508642]; MED22 (BioGRID) [PMID 20508642]; MED23 (BioGRID) [PMID 20508642]; MED25 (BioGRID) [PMID 20508642]; MED26 (BioGRID) [PMID 20508642]; MED27 (BioGRID) [PMID 20508642]; MED28 (BioGRID) [PMID 20508642]; MED29 (BioGRID) [PMID 20508642]; MED30 (BioGRID) [PMID 20508642]; MED31 (BioGRID) [PMID 20508642]; MED4 (BioGRID) [PMID 20508642]; MED6 (BioGRID) [PMID 20508642]; MED8 (BioGRID) [PMID 20508642]; MFAP1 (IntAct/BioGRID) [PMID 25416956].
TADA2A interacts with MKRN3 (IntAct/BioGRID) [PMID 32296183]; MTX2 (IntAct/BioGRID) [PMID 25416956]; MYC (IntAct/DIP/BioGRID) [PMID 12660246, 35140242]; MYEF2 (BioGRID) [PMID 20508642]; NCBP1 (BioGRID) [PMID 20508642]; NFE2L2 (IntAct/BioGRID) [PMID 32911434]; NONO (BioGRID) [PMID 20508642]; NR3C1 (BioGRID) [PMID 9649342]; OGDHL (BioGRID) [PMID 33961781]; PAXIP1 (BioGRID) [PMID 22990118]; PCBD1 (BioGRID) [PMID 33961781]; PDLIM7 (BioGRID) [PMID 33961781]; PHF21A (BioGRID) [PMID 34709266]; PLRG1 (BioGRID) [PMID 20508642]; POLR2A (BioGRID) [PMID 20508642]; POLR2B (BioGRID) [PMID 20508642]; POLR2C (BioGRID) [PMID 20508642]; PPARG (IntAct/BioGRID) [PMID 35140242]; PPP1R16B (IntAct/BioGRID) [PMID 25416956]; PPP2R5A (BioGRID) [PMID 33961781]; PRKAB2 (IntAct/BioGRID) [PMID 24722188]; PRPF19 (BioGRID) [PMID 20508642]; PRPF31 (IntAct/BioGRID) [PMID 25416956, 25910212]; PRPF6 (BioGRID) [PMID 20508642]; PRRC2B (BioGRID) [PMID 20508642].
TADA2A interacts with PSMC3 (IntAct/BioGRID) [PMID 26186194, 28514442, 33961781]; PSME3 (IntAct/BioGRID) [PMID 26186194, 28514442, 33961781]; PSPC1 (BioGRID) [PMID 20508642]; PUF60 (BioGRID) [PMID 20508642]; QARS1 (IntAct/BioGRID) [PMID 32296183]; RALY (BioGRID) [PMID 20508642]; RB1 (BIND) [PMID 15489336]; RBM14 (BioGRID) [PMID 20508642]; RBM39 (BioGRID) [PMID 20508642]; RCOR1 (BioGRID) [PMID 34709266]; RNF41 (BioGRID) [PMID 20508642]; RNF6 (BioGRID) [PMID 26871637]; RNPS1 (BioGRID) [PMID 20508642]; RTL8B (IntAct/BioGRID) [PMID 25416956]; SF3A3 (IntAct/BioGRID) [PMID 21516116, 25416956]; SFPQ (BioGRID) [PMID 20508642]; SGF29 (IntAct/BioGRID) [PMID 20508642, 20562830, 24981860, 26186194, 26496610, 28514442 and 1 more]; SIN3A (BioGRID) [PMID 20508642]; SNRPA (BioGRID) [PMID 20508642]; SNW1 (BioGRID) [PMID 20508642]; SRRM1 (BioGRID) [PMID 20508642]; SRRM2 (BioGRID) [PMID 20508642]; SRSF1 (BioGRID) [PMID 20508642]; SRSF3 (BioGRID) [PMID 20508642]; SRSF4 (BioGRID) [PMID 20508642].
TADA2A interacts with SRSF5 (BioGRID) [PMID 20508642]; SSB (BioGRID) [PMID 20508642]; SUPT20H (BioGRID) [PMID 24981860]; SUPT3H (BioGRID/HPRD) [PMID 9674425, 10373431, 23044487, 24981860]; SUPT7L (BioGRID) [PMID 24981860]; TADA1 (BioGRID) [PMID 24981860]; TADA2B (BioGRID) [PMID 24981860]; TADA3 (IntAct/BioGRID/HPRD) [PMID 9674425, 10373431, 11707411, 16189514, 22644376, 24981860 and 3 more]; TAF10 (BioGRID/HPRD) [PMID 9674425, 10373431, 24981860]; TAF12 (HPRD) [PMID 9674425]; TAF2 (HPRD) [PMID 10373431]; TAF4 (HPRD) [PMID 10373431]; TAF5 (HPRD) [PMID 10373431]; TAF5L (BioGRID/HPRD) [PMID 9674425, 10373431, 24981860]; TAF6L (BioGRID/HPRD) [PMID 9674425, 24981860]; TAF9 (BioGRID/HPRD) [PMID 9674425, 24981860]; TAF9B (BioGRID) [PMID 24981860]; TCF3 (BioGRID) [PMID 23044487]; TEKT4 (IntAct/BioGRID) [PMID 25416956]; THOC1 (IntAct/BioGRID) [PMID 32296183]; TP53 (BioGRID) [PMID 18250150]; TRA2A (BioGRID) [PMID 20508642]; TRA2B (BioGRID) [PMID 20508642]; TRIM28 (BioGRID) [PMID 20508642]; TRRAP (BioGRID/HPRD) [PMID 10373431, 24981860].
TADA2A interacts with TTC23 (IntAct/BioGRID) [PMID 25416956]; TTC9C (IntAct/BioGRID) [PMID 25416956]; UBB (BioGRID) [PMID 33961781]; USP22 (BioGRID) [PMID 18206973]; VPS25 (IntAct/BioGRID) [PMID 32296183]; WDR37 (BioGRID) [PMID 24981860]; WDR5 (IntAct/BioGRID) [PMID 18838386, 20508642, 26186194, 27705803, 28514442, 33961781]; WDTC1 (BioGRID) [PMID 20508642]; XAB2 (BioGRID) [PMID 20508642]; YEATS2 (BioGRID) [PMID 18838386, 24981860]; YY1 (IntAct/BioGRID) [PMID 35140242]; ZCCHC12 (IntAct/BioGRID) [PMID 32296183]; ZFYVE26 (IntAct/BioGRID) [PMID 25416956]; ZNF417 (IntAct/BioGRID) [PMID 32296183]; ZNF564 (IntAct/BioGRID) [PMID 25416956]; ZNF688 (BioGRID) [PMID 26871637]; ZNF785 (BioGRID) [PMID 26871637]; ZZZ3 (IntAct/BioGRID) [PMID 20508642, 20562830, 24981860].
TADA2A is in a complex with DR1 (IntAct/CORUM) [PMID 14681455, 18838386, 19103755, 19936620, 20562830, 22055187 and 1 more]; KAT14 (IntAct/CORUM) [PMID 14681455, 18838386, 19103755, 19936620, 20562830, 22055187 and 1 more]; KAT2A (IntAct/CORUM) [PMID 14681455, 18838386, 19103755, 19936620, 20562830, 22055187 and 1 more]; KAT2B (IntAct/CORUM) [PMID 9674425, 9880483, 9885574, 10637607, 14681455, 17694077 and 6 more]; MAP3K7 (CORUM) [PMID 18838386]; MBIP (IntAct/CORUM) [PMID 14681455, 18838386, 19103755, 19936620, 20562830, 22055187 and 1 more]; POLE3 (CORUM) [PMID 18838386]; POLE4 (CORUM) [PMID 18838386]; SGF29 (IntAct/CORUM) [PMID 14681455, 18838386, 19103755, 19936620, 20562830, 22055187 and 1 more]; SUPT3H (IntAct/CORUM) [PMID 9674425, 9880483, 9885574, 10637607, 14681455, 17694077]; TADA3 (IntAct/CORUM) [PMID 9674425, 9880483, 9885574, 10637607, 14681455, 17694077 and 6 more]; TAF10 (IntAct/CORUM) [PMID 9674425, 9880483, 9885574, 10637607, 14681455, 17694077]; TAF12 (IntAct/CORUM) [PMID 9674425, 9880483, 9885574, 10637607, 14681455, 17694077]; TAF5L (IntAct/CORUM) [PMID 9674425, 9880483, 9885574, 10637607, 14681455, 17694077]; TAF6L (IntAct/CORUM) [PMID 9674425, 9880483, 9885574, 10637607, 14681455, 17694077]; TAF9 (IntAct/CORUM) [PMID 9674425, 9880483, 9885574, 10637607, 14681455, 17694077]; TRRAP (IntAct/CORUM) [PMID 9674425, 9880483, 9885574, 10637607, 14681455, 17694077]; UBAP2L (CORUM) [PMID 18838386]; WDR5 (IntAct/CORUM) [PMID 14681455, 18838386, 19103755, 19936620, 20562830, 22055187 and 1 more]; YEATS2 (IntAct/CORUM) [PMID 14681455, 18838386, 19103755, 19936620, 20562830, 22055187 and 1 more]; ZZZ3 (IntAct/CORUM) [PMID 14681455, 18838386, 19103755, 19936620, 20562830, 22055187 and 1 more].